Organism: Xenopus laevis
Source: Alliance of Genome Resources disease annotations
Evidence codes: IEA electronic annotation

Associated genes (2):
- scn1b.S (sodium channel, voltage gated, type I beta subunit S homeolog): implicated via orthology, IEA based on SCN1B (Hsa)
- scn1b.L (sodium channel, voltage gated, type I beta subunit L homeolog): implicated via orthology, IEA based on SCN1B (Hsa)

Disease: generalized epilepsy with febrile seizures plus 1
A generalized epilepsy with febrile seizures plus that has material basis in heterozygous mutation in SCN1B on chromosome 19q13.11.
Identifier: DOID:0111302
Synonyms: GEFS+1; GEFSP1; GEFS, type 1; generalised epilepsy with febrile seizures plus 1; generalised epilepsy with febrile seizures plus type 1; generalized epilepsy with febrile seizures plus, type 1
Parent terms: is a generalized epilepsy with febrile seizures plus
